spanning component of plasma membrane (GO:0044214)
Caenorhabditis elegans, WormEnrichr library Coexpression Predicted GO Cellular Component 2018

Set type: genes predicted for the term from their co-expression with genes already linked to it

Genes (200):
afd-1, agef-1, alkb-8, ama-1, ani-1, apc-1, apc-17, apr-1, arid-1, aspm-1, atg-9, atl-1, atm-1, cam-1, cand-1, cbp-1, ceh-44, chc-1, clk-2, cls-2, cmtr-1, cpsf-1, cpt-1, cua-1, cul-3,
cyh-1, daf-2, dcaf-1, dcap-2, depd-5, dhc-1, dna-2, dog-1, dpy-21, dpy-28, eel-1, ego-1, emb-4, emb-5, exos-4.2, F22G12.4, F25G6.9, F26F2.7, F54B3.1, fcd-2, fcho-1, fzr-1, gcn-2, gei-17, gld-4,
glo-2, gls-1, gon-14, gon-4, hcp-1, hcp-6, him-1, him-17, hira-1, his-66, hmp-2, hpo-11, hrde-1, hsr-9, icp-1, imb-2, isw-1, kin-18, klp-19, larp-1, lat-1, let-363, let-526, let-711, let-716,
let-765, lex-1, lin-13, lin-5, lrp-2, luc-7L3, madf-3, marc-6, mcm-2, mdt-17, mel-28, mep-1, mes-4, met-2, morc-1, mre-11, mrp-4, mut-7, nfi-1, nhl-2, nmy-2, npp-10, npp-15, npp-9, nprt-1,
ntl-3, orc-1, pad-1, par-4, pat-3, patr-1, pfs-2, phf-10, phka-1, phkb-1, pik-1, pis-1, plx-1, pmr-1, pold-1, pole-1, pop-1, pqe-1, pqn-59, prg-1, prp-8, psme-4, ptc-1, R06F6.8, R09E10.5,
rbr-2, rde-12, rgr-1, rme-8, rpn-2, rpoa-1, rrf-3, rsr-2, rtel-1, sam-10, sas-1, sax-7, scc-2, scc-3, sdc-3, sel-2, sel-5, sel-8, sep-1, set-16, set-26, set-9, sftb-1, sin-3, sma-1,
smc-3, smc-4, smc-6, smk-1, snrp-200, soap-1, spt-5, sptf-3, src-1, srgp-1, ssl-1, sumv-1, sumv-2, taf-1, taf-6.2, tcer-1, ten-1, tftc-1, thoc-1, tim-1, tlk-1, toe-1, top-2, top-3B, tra-2,
trpp-9, trr-1, uba-1, ubq-1, ubr-4, ubr-5, ubxn-3, unc-26, unc-40, uso-1, usp28, vab-1, vab-10, vps-15, vps-16, W06E11.1, wago-1, wnk-1, wrn-1, xpd-1, ythc-2, zfr-1, znfx-1, zyg-8, zyg-9
